Organism: Homo sapiens
Source: Enrichr library Rummagene transcription factors
Set type: gene sets mined from supplementary tables of open-access papers
Resource: https://rummagene.com/

Genes (76):
- ADAMTS18 (ADAM metallopeptidase with thrombospondin type 1 motif 18)
- ADGRL3 (adhesion G protein-coupled receptor L3)
- AFF2 (ALF transcription elongation factor 2)
- APOB (apolipoprotein B)
- ASH1L (ASH1 like histone lysine methyltransferase)
- ASXL2 (ASXL transcriptional regulator 2)
- BAZ1A (bromodomain adjacent to zinc finger domain 1A)
- BOD1L1 (biorientation of chromosomes in cell division 1 like 1)
- BRCA1 (BRCA1 DNA repair associated)
- CACNA1B (calcium voltage-gated channel subunit alpha1 B)
- CENPF (centromere protein F)
- COL12A1 (collagen type XII alpha 1 chain)
- COL4A6 (collagen type IV alpha 6 chain)
- CPLANE1 (ciliogenesis and planar polarity effector complex subunit 1)
- CSMD2 (CUB and Sushi multiple domains 2)
- CUL7 (cullin 7)
- DCC (DCC netrin 1 receptor)
- DDR2 (discoidin domain receptor tyrosine kinase 2)
- DISP2 (dispatched RND transporter family member 2)
- DNAH17 (dynein axonemal heavy chain 17)
- DNAH7 (dynein axonemal heavy chain 7)
- DNAH9 (dynein axonemal heavy chain 9)
- DOCK11 (dedicator of cytokinesis 11)
- DSE (dermatan sulfate epimerase)
- DST (dystonin)
- ERCC6 (ERCC excision repair 6, chromatin remodeling factor)
- F5 (coagulation factor V)
- FAT3 (FAT atypical cadherin 3)
- FRAS1 (Fraser extracellular matrix complex subunit 1)
- FYCO1 (FYVE and coiled-coil domain autophagy adaptor 1)
- GOLGA4 (golgin A4)
- GOLGB1 (golgin B1)
- GON4L (gon-4 like)
- HECW1 (HECT, C2 and WW domain containing E3 ubiquitin protein ligase 1)
- HIF3A (hypoxia inducible factor 3 subunit alpha)
- HUWE1 (HECT, UBA and WWE domain containing E3 ubiquitin protein ligase 1)
- ICE1 (interactor of little elongation complex ELL subunit 1)
- ITSN2 (intersectin 2)
- KIAA1210 (KIAA1210)
- KIF13A (kinesin family member 13A)
- KIF4A (kinesin family member 4A)
- KIF4B (kinesin family member 4B)
- LRP1 (LDL receptor related protein 1)
- LRP2 (LDL receptor related protein 2)
- MAP3K10 (mitogen-activated protein kinase kinase kinase 10)
- MGA (MAX dimerization protein MGA)
- MUC16 (mucin 16, cell surface associated)
- MUC17 (mucin 17, cell surface associated)
- MYH14 (myosin heavy chain 14)
- NID1 (nidogen 1)
- NRXN3 (neurexin 3)
- OR12D3 (olfactory receptor family 12 subfamily D member 3)
- PEG3 (paternally expressed 3)
- PKHD1L1 (PKHD1 like 1)
- PNPLA3 (patatin like domain 3, 1-acylglycerol-3-phosphate O-acyltransferase)
- PPP1R3A (protein phosphatase 1 regulatory subunit 3A)
- PTPN22 (protein tyrosine phosphatase non-receptor type 22)
- RB1 (RB transcriptional corepressor 1)
- RELN (reelin)
- RNF213 (ring finger protein 213)
- SCN10A (sodium voltage-gated channel alpha subunit 10)
- SYNE1 (spectrin repeat containing nuclear envelope protein 1)
- TEP1 (telomerase associated protein 1)
- TNXA (tenascin XA (pseudogene))
- TNXB (tenascin XB)
- TP53 (tumor protein p53)
- TPR (translocated promoter region, nuclear basket protein)
- TRIM6 (tripartite motif containing 6)
- TTN (titin)
- UBR4 (ubiquitin protein ligase E3 component n-recognin 4)
- USH2A (usherin)
- VCAN (versican)
- XIRP2 (xin actin binding repeat containing 2)
- YY1AP1 (YY1 associated protein 1)
- ZDBF2 (zinc finger DBF-type containing 2)
- ZFR (zinc finger RNA binding protein)

Gene set: PMC5865663-oncotarget-09-14193-s002.docx-0-Supplementary Table S2 Somatic Mutation Genes Which Are High Frequency In TP53 Signature MT TCGA Data TP53
Study: PMC5865663
